GOMF_CATALYTIC_ACTIVITY_ACTING_ON_A_GLYCOPROTEIN
Homo sapiens, MSigDB 2026.2.Hs, GO molecular function

catalytic activity, acting on a glycoprotein

Exact source: GO:0140103

Members (19):
MGAT1 FUT8 GCNT3 MGAT4A MGAT3 MGAT4B B4GALT7 C1GALT1 MGAT4C MGAT2 GCNT1 MGAT5 GCNT4 ABO POMGNT1 B3GALT6 MGAT5B B3GNT3 B3GNT6
